positive regulation of intralumenal vesicle formation
Xenopus laevis, Gene Ontology annotations

Any process that activates or increases the frequency, rate or extent of intralumenal vesicle formation.

Identifier: GO:1905367
Synonyms: positive regulation of endosome membrane budding; up regulation of endosome membrane budding; up regulation of intralumenal vesicle formation; up-regulation of endosome membrane budding; up-regulation of intralumenal vesicle formation; upregulation of endosome membrane budding
Parent terms: is a positive regulation of transport; is a positive regulation of endosome organization; is a regulation of intralumenal vesicle formation
Regulates: positively regulates intralumenal vesicle formation
Aspect: biological process
Evidence codes: ISS sequence or structural similarity

Genes annotated directly (1):
- pld3.L (phospholipase D family member 3 L homeolog): acts upstream of or within, ISS
